Organism: Homo sapiens
Source: Harmonizome dataset JASPAR Predicted Human Transcription Factor Targets 2025
Set type: transcription factor
Association: target gene-transcription factor associations predicted using known transcription factor binding site motifs
Measurement: association by computational motif search

Genes (2500):
SLC39A13-AS1, H4C15, PSG8, ZNF701, LDLRAD1, THOC3, PRR20E, GALP, TRAPPC2L, IL3RA, VPS11, LZTS1, PLA2G2F, KRTAP10-6, PRR5L, ST6GALNAC6, BPNT1, MYOC, PSG7, BLVRB, LGALS3, KRTAP10-1, ARTN, CTNNA2, IQCF5,
KRTAP16-1, PNKD, CEACAM8, SLC25A31, TOR4A, FAM209A, SPINK9, PLCG2, NDUFA1, RNF113A, PGAP1, BBC3, OR1J1, TBC1D19, KRTAP11-1, H3C7, TXNL1, RNASE12, KRTAP10-2, KCNF1, OR10G6, OR6S1, TLR9, IQCF2, TTC13,
VASN, TRPV2, IL9R, PMPCB, ELF5, MPC1L, PNPLA7, SPSB1, CCDC154, PSG9, PSG11, CDK5R1, SH3BP5, SERPINB7, PADI1, GRK1, GLYR1, DMBT1, USH1G, SLC38A1, METAP1, SPNS1, OTOP2, FOLR2, CAMSAP2,
NDUFB10, COLEC12, H2BC4, TNFRSF19, NOMO2, HSH2D, CYP24A1, CD5, PINX1, CHGA, ADAMTSL2, SUV39H1, SULT1C4, PVALEF, ACHE, SMOX, HIP1R, KRTAP2-3, POU6F2, FIGNL1, PMF1-BGLAP, ZG16, EVC2, CAV3, LGALS9C,
LYZL6, CLN3, STK4, EDN3, EIF5AL1, CCRL2, TRIM10, ZACN, SMTNL1, PLSCR5, ZBP1, ASB14, SELPLG, SLC4A1, CYP3A7-CYP3A51P, TIMM22, TSFM, FBF1, TACR1, LACTBL1, STX7, ITPRIPL1, MEA1, CCDC89, SASH3,
REXO2, KLF18, LRRC31, ADGRG1, KCNAB2, TMEM244, PVRIG, TCP11L2, IGLL1, GALNT15, GRM7, NCOA4, RNF138, UXT, LMBRD2, HNF1A, POLR1A, ADH7, ZNF79, RAB17, RCBTB2, FFAR2, PABIR3, ZNF556, MX2,
EHBP1, MYF6, SGIP1, OR10H4, STK17B, ROPN1, SLC25A34, SPRR1B, LNP1, TOMM70, STYXL2, KRT17, FOXN1, LIMK2, GPR142, CD244, PPM1N, DCDC2B, WFDC5, ARHGEF38, ACTG1, MPG, CCL3, CBY2, ZNF852,
MAGEB17, NLRP8, VCL, OR5M10, TSKU, ANXA8L1, WDFY4, ZNF358, MOB2, TCF7L2, CCDC28B, KRTAP10-5, ASNS, UFSP2, CFAP96, ADIPOQ, EPX, ZSWIM5, OR52H1, FXYD2, NUDT19, PPAN-P2RY11, VNN1, ANKRD37, FAM181A,
ITGA6, CTDSP1, NPRL2, CYB561D2, TSHB, SAR1B, FDXACB1, OR52N1, MTCH2, TSPAN13, DDI2, CAVIN2, FBLIM1, MAPK1IP1L, PYCR1, TMPRSS4, INPP4B, PMP22, ACOX2, ISX, PRAP1, IL18BP, BFSP2, COX7C, GIT2,
PTPN1, SDR39U1, MCCD1, LRCOL1, AKAP4, DEFB1, C1QTNF9B, SLC47A2, GPR151, CA6, MILR1, REELD1, FGG, NCKAP1L, MZB1, CALHM3, STON2, GUCA2B, PCP4, SCRG1, SLC4A3, TCAP, NUP210L, RGL4, MBIP,
TSPAN32, TRIM75, CRYZ, TYW3, ANKRD44, CDY2B, OGFR, SYNC, SEH1L, FAM50A, SLC24A4, CDH19, H2AC4, ANO5, DIDO1, COL6A2, NBPF19, TMEM184A, ZNF160, ASB1, BGN, RGS8, LIN37, EMC10, DRC1,
CLDN2, OR8G3, DCD, MOGAT3, SOAT2, ALDH2, MPZ, SERPINA1, OR10J4, LYPD8, SCGB1C2, ZFPM1, OR5L1, CFAP157, ATG7, LCN1, GPBP1L1, EGFL7, TMPRSS11B, CHMP4B, MAP3K12, STK38L, TOLLIP, BOLA2B, STK39,
TRIM55, MUC1, POLR2J3, KLHL6, KRT82, SOHLH1, RAD51D, APOBR, SLURP1, ATPAF1, CLRN2, LDHAL6A, SHD, ADORA2A, ABHD4, IL5RA, OR13F1, UBA5, OR8B8, PXYLP1, TXNDC15, GHRH, NIPAL1, HEATR5B, GPATCH11,
SAA2, NXF1, DGCR6L, HIBCH, MRPL43, RPL31, P2RX4, CD300C, SPATA7, KCNS2, PPP1R1B, FAHD2A, MAST3, PXDNL, OR10G2, ZNF74, TTLL10, DNPEP, MIDEAS, CNGB3, GH2, FN3KRP, SLC25A22, DIRAS2, KRTAP9-1,
TEX44, TMED7-TICAM2, VPS54, GGA2, RORA, KAT2A, LINC02268, OR8G5, ARHGEF6, GALNS, CIMIP2C, TNN, FCRLB, PFKFB4, APOH, AQP3, FOXP3, SCYGR7, OR6J1, LIFR, DEFB105A, TEPSIN, RAB3GAP2, MPEG1, TAAR5,
PTGES, DDX24, IFI27L1, TIMM10, RNF223, KLHL38, GABRR1, ARHGAP25, FOCAD, TNFRSF17, HRH2, TINAGL1, BANK1, C1QTNF4, ATAD1, IGFBP2, EFCAB12, OR6X1, SLC4A2, PPY, OPRM1, CD79A, TIPE2, ZFHX3, P2RY13,
VWA5B1, RNF2, DOK3, CCZ1B, CEP20, EXOSC1, ZDHHC16, MLIP, ARID3A, KCNMB1, TAPBPL, OR52A5, NAPSA, TEX29, APOL5, IL2RB, ANGPT1, SDF4, ALKBH8, PDYN, C1QB, OR2T7, GNGT1, PI4K2A, SLC22A6,
TLR1, TLR6, ERC2, OVGP1, DEFA1, SSR3, KRTAP4-9, ST6GALNAC2, CHURC1-FNTB, CAPN10, GPATCH1, MYLK2, DUS2, CD300LD, WHR1, PPP6R2, LETMD1, ZNF479, GPRASP2, TEKTIP1, ATAT1, PCMTD2, DAND5, CCDC183, MTMR6,
ADPGK, SPIC, SLC5A8, EBLN2, XPA, CT47C1, KCNK18, ST3GAL5, GUCA1ANB-GUCA1A, BEST4, LRRC7, CRIPT, DYNLT3, PLAC8, CEP192, CLN5, AKR1B10, LCE1B, LIPE, MBL2, SEC16B, FAM25G, LMTK2, GUCY2D, GAS2L1,
IARS1, RPL22L1, CIMIP2A, TRIT1, PRSS58, MFAP5, NDUFB1, RSAD2, PTP4A1, RAD18, GSTCD, TTC24, ZFP36, POLR1D, SLC35F2, RAB39A, LYZ, ARMCX5, PI4K2B, SPEM1, XDH, PUF60, CTRL, DAW1, CCDC148,
PKP4, ZNF329, CAPN11, CD163L1, TFR2, ABCC2, PARVB, NUDT1, MRM2, BRICD5, BDH1, STAC3, SLC25A12, METAP1D, PDE4C, RNASEL, HTR3D, GML, SERPINA12, ZNF367, VPS52, MFSD2B, KLHL30, SPMIP11, PADI4,
POLR1H, LIN7B, MAL2, SPACA5B, ACD, MTHFSD, SLC28A3, POP5, SAXO6, OR2V1, MYOT, CLEC7A, OR4B1, PLPP6, LRRC43, KCNJ9, DDX18, GCNT3, OR7G1, TMEM225, HECW1, BLVRA, NBPF4, TEX12, ARMC1,
OR2C1, PPOX, PGM1, KRT76, H2AC11, MYDGF, MMP12, SEC24A, TMEM8B, MYNN, CYB5R5, LTB4R2, LRRC52, NELL2, LYZL1, SYT12, KLC3, GOPC, ARHGAP23, TCN2, PES1, LTK, LY6E, PLCH2, MAS1L,
CUL4A, CATIP, PSG3, PAQR8, APOM, MSANTD1, ALDH1A2, GPR52, UBIAD1, EPAS1, ENDOU, PRSS50, ANP32D, BUB1B-PAK6, WDR26, MPP7, BTNL3, MTPAP, TBC1D26, AKR1C4, TNS1, CCT8, CCDC136, SSBP4, GLTP,
RGS4, CEMIP2, ARFIP1, PSG5, IRF2-DT, CHORDC1, UBL4A, SRP9, ERCC1, GFOD2, ATG3, PDCD6IP, TUBA4A, CCDC33, OR7G3, OR2L13, UBN1, PRR23D2, RASSF8, STON1-GTF2A1L, EEF1AKMT4-ECE2, KLHL35, CSTL1, ARHGAP40, LTC4S,
OCEL1, MUC16, WDR75, KCTD2, FAM131A, TP53I13, FMR1NB, TEKT1, ADCK5, SLC22A15, TPST1, RORC, SH3D19, CHST7, CNTFR, XKR9, LACTB2, ARL11, HSD17B4, STX4, STXBP1, PUM2, PRSS3, TSPEAR, FBN1,
ZNF630, IFNAR2-IL10RB, TNNI3, NDUFV1, METTL17, BTBD16, DEPDC5, OR2F2, VWF, ASIC3, EHBP1L1, LCN2, FOXF2, RASGEF1B, CEP70, TPSD1, CDRT15L2, RPN1, PTPRJ, BRDT, ARSF, ZNF683, KLK12, LINC02762, DMTF1,
RAB6D, UBAP1L, ADAMTS13, MAGI1, PTPN23, SPATA31D1, INSIG1, GNA14, ACBD3, KCNK16, CYGB, TTF2, HRNR, EXOC5, TNFRSF10C, OXSR1, PEX19, MUC12, MYBPC3, CNTN2, ADM5, LNCOG, SPDYE14, BOLL, GLYATL1B,
CAPN9, PLCD4, MRRF, NGDN, ANXA2, LONP2, LINGO4, TMEM89, RNASE1, ZNF654, MEAK7, CCPG1, PIERCE2, CEACAM4, IQCK, GARIN5A, SCARA3, GZMA, PRSS38, IL23R, DYNC1H1, GGTA1, HGH1, H2BC1, F13A1,
EPS8L2, MYO1F, TNP1, KRTAP24-1, SPDYE8, PTPRF, SPC25, LRTM1, INSIG2, PADI6, PTGIR, PANK3, ORMDL3, RBM15B, ATP1A4, ADGRG7, HAGHL, ZNF641, GRM2, CR1L, RGS22, ITGB4, OR8U3, TRIM72, FETUB,
GABRP, ZC3H12D, KDM6B, P2RY4, HSD3B1, TVP23C-CDRT4, SIK2, DNMBP, GNL3L, CLTC, ZKSCAN7, EVI2A, DCAF10, TM4SF5, ENAM, KCNV2, MC3R, S100B, IL27RA, PCDHA4, KIT, CDY1B, ARMC2, MOV10, SPAG16,
STK25, ITM2C, CCL18, KRTAP10-8, ITGBL1, GFM2, NSA2, OR5F1, ILK, OR2T5, ARV1, SERPINA9, ABCB4, FREY1, SH2D1B, SCRN3, CIRSR, RHOD, STUB1, ZNF32, C1QTNF8, SYNGAP1, EDC4, ZBED1, DHRSX,
ABHD1, LMAN2, RBMY1D, ASB17, SEC14L3, RUNX1T1, OR51E1, PDE6B, F2RL3, DPEP1, TNFSF18, STAMBPL1, FCGR2C, KIAA0232, SLC25A16, SDR42E1, CDK5RAP2, FGF10, PFKFB2, TMPRSS3, TEF, TNFRSF1A, DMAP1, SACK1A, MS4A7,
MS4A14, TMEM69, SLC18A2, RPL36A-HNRNPH2, BTK, RPL36A, PCP2, UBE2U, PCDHB16, FAM149B1, P2RX1, OR10C1, VMAC, DYM, ERICH6B, PRAMEF26, H2BK1, AP5M1, GSK3A, HOGA1, MIPEP, RGS7BP, ASB5, GOLGA8B, ALG8,
RNASE7, REPS1, MFSD1, OR10R2, ATP2A1, RAMACL, AVPI1, PRKAR2B, XIRP2, RNF31, TNIK, BABAM2, CCL15, GRWD1, ANGPT2, KIF20B, ZDHHC11, CPXM2, FBXO8, ZNF117, CYP4F3, MAP2K2, RGPD1, CPSF6, SLC22A24,
ARPC4-TTLL3, UPK3B, FLT3LG, GPHRA, CKM, OR52E1, VSIR, NANP, RAET1E, COL11A2, OR5M8, ANKRD35, OR2AE1, SCAMP2, CCN6, GRIN3B, PICK1, OXT, RPS13, FNDC8, HOXA3, FCRL6, DUSP13B, AKAP1, ZNF485,
CD81, EPN3, MS4A10, CNTLN, IGSF8, POLR3GL, DNAAF3, SLC51B, NCR1, SLC15A2, RIN3, SPAG6, SMOC1, ZNF575, NXPH4, ABCF1, UBL5, COCH, ZNF440, EEF1A2, GADD45GIP1, ATP23, UGT3A1, PRSS23, PPP1R16B,
SLC5A5, RNF123, CBLIF, SNTN, GPR32, NKAPL, ATG13, DDI1, ANKMY2, TSC1, MED4, TBXA2R, AZIN1, LPP, LGALS16, LRRC55, PARP10, KRT84, SEMA4A, CADPS, SPINK14, PRR33, GAPDHS, PLA2G12A, SCART1,
GDPD3, SELENOP, CSP2, IL1B, COL20A1, LMBR1, EPC2, POMZP3, TREML2, ZNF157, UQCC4, CNPPD1, IL17RC, ZNF366, PCIF1, CPAMD8, MTMR14, LVRN, DMPK, SLC38A3, DEFB104A, USP5, CBFA2T3, HEPHL1, HPD,
DISP1, BCAS3, SLC35H1, MSLN, PCDHGC5, ATOSA, FAM156B, GJB7, SLC6A7, ERP27, TTC38, LIMD1, SLX1A, SLX1B, RNFT1-DT, BRPF3, PCDH9, CLEC17A, DGAT2, THAP7, KBTBD8, LILRA6, LIPK, GPM6A, AMY1A,
GZMM, ADAM22, RORB, G0S2, A1BG, CYP4F12, PITRM1, TLE4, SAC3D1, CASP12, LILRB1, SYN2, CPXCR1, LOC100996750, IRF7, TNFAIP2, MPZL3, DYSF, TLDC2, LRRC49, GSKIP, ATG2B, ACTN1, KRTAP13-4, KRTAP19-3,
AQP8, TGIF1, LRRC18, CHRNB1, H2AC14, LYSMD2, TMOD2, VIL1, DCAF6, SEMA3E, SFTA2, RABL2A, TELO2, CHIC2, KCTD16, YIPF5, TLR3, OGDH, SCIMP, SLC26A11, MOG, P2RY10, SOSTDC1, PAGE3, KCNK1,
UTP15, ANKRA2, SLF2, TMEM247, CMTR2, FGF3, SPICE1, TMEM236, AVL9, FBXW12, EVPLL, LMOD1, TOR3A, CA4, PLA2G4F, ALDH5A1, TGIF2-RAB5IF, ACTG2, IFT122, HLA-DRB1, LIM2, CTDNEP1, DRD5, UROC1, FBXL3,
BIRC3, OR8K5, DUSP3, UBTD2, GNAT3, NLRX1, PCM1, SLC6A5, TMEM100, LRRC15, MMP14, TSPAN16, ACOT2, SLC17A7, ZNF511, WASH8P, MUC2, MACIR, IL36RN, RNF10, DCANP1, PRR23A, ZNF563, OR51G1, ACER1,
OR10S1, MCHR1, KRTAP10-3, SLC25A19, STYX, ZNF705B, RNF186, ADAM12, MPP3, KBTBD7, TDO2, SERINC2, FSHB, CAMK2B, DHRS7, IGSF10, SAMD7, SRY, OR10W1, KCNAB1, RALGAPA1, TPCN2, ARID1B, CCR6, PRAMEF6,
SLN, TGFBI, SLC39A11, RFX2, ATG9B, MRTFB, AMY1C, MAPK3, NDUFS2, JAM2, MTX1, SLC12A5, ANKRD39, ANKRD23, CXCR5, NSG2, TCHHL1, KIR3DL3, HTATSF1, TEDDM1, LRP1B, EYA3, NUGGC, KRT15, FAM8A1,
PROP1, PRM3, IGF2, DNASE1L2, LHCGR, PCARE, HSPB8, LRRC37A2, MAGEA4, ADTRP, AIF1, SNRPA, PGLYRP4, NUP85, CCDC187, DR1, ZNF133, IFI27, ESRRB, OPN1SW, SLC25A15, TP53RK, HECA, SERINC3, GOLGA6D,
GOLGA6B, TNFAIP8L2-SCNM1, LDHB, SIGLEC8, MROH9, CMTM1, DDX41, PPIF, PCSK6, RIPOR1, KLK11, STYK1, MT1HL1, XCL1, MED7, GCG, APOBEC3G, MPST, SZT2, MED8, RNF113B, CAMK4, HMGB3, GLT8D2, GALNT18,
HCFC2, VHLL, TSPO2, PDZK1, TAS2R42, PHLDB3, BCL2L12, EBAG9, FYCO1, CLEC19A, CD82, B3GNT5, DDC, CD40LG, TUG1, MORC2, SLC25A51, ZFP36L1, NOS1AP, CYP2C8, GCGR, OR6K6, ZNF823, DHFR2, PLK2,
CFAP68, UCMA, CAMKK1, BCL6, MRPL45, CELA3A, SMLR1, VILL, URB1, LRRTM4, TM9SF1, RPS18, TPM1, NSG1, IMPA1, COBLL1, OLFM1, ARK2N, ANTXRL, USP17L22, USP17L20, ZNF589, SEC23B, TNMD, ST6GALNAC1,
GRK7, BAG3, PRR23B, PRDM11, HS2ST1, SELENOF, TSSK2, IL9, MED24, PPFIBP1, MORC1, DTX4, ANGPTL6, LAIR2, ATP13A3, WDR7, DIPK2B, MRGPRD, GNA15, RNF216, USP29, PRSS36, CD80, CROCC, SNX19,
FAM120AOS, SUMO4, PCGF5, OR2AP1, NMT1, SCARB1, RBM3, EFCAB7, SH2D1A, VWA2, CFAP58, TMED4, DCP2, DDX42, ADAP1, ADIRF, FABP1, PARP1, LTA, PIRT, CYP21A2, RTL8B, RNF148, FUT3, SLCO1A2,
ITLN1, MCF2L, SELENOI, CYP3A4, DEFB121, BNIP5, SPDYE18, FRMD4A, KCNH8, DGKZ, CLIP2, WFIKKN2, PBRM1, MTMR9, KCTD14, ZNF3, KNSTRN, PDE7B, PTN, TEX50, CA14, PWP1, IL33R, IL18R1, NLRP2,
RAD51AP1, OR5M9, TACR3, MMP7, BAG6, TNFSF10, PNMA8C, AKR1C3, CCNY, DCLK1, AURKB, KNG1, AHSA1, ZBTB35, IL17REL, UNC5CL, TMEM35A, RWDD1, ANTKMT, LILRA5, PLAT, TRPV1, RPL3L, IFI35, ATP13A2,
MINDY1, PRUNE1, ZNF782, METTL8, CST5, ZNF705D, PLSCR1, NACA2, ARMC10, CCR1, ATG10, PROC, IFI27L2, ANKRD33B, TRIP11, NPR2, GALNT17, ZFYVE27, PHF20L1, ADAD2, NFKB1, NEURL3, PUS3, FAM110D, OR52M1,
BCL7A, SRMS, CHADL, KIF6, MNDA, DCTN2, CFAP144, DCUN1D4, CCNDBP1, FABP6, POLK, CTNNAL1, LFNG, SLC67A1, DNAJA4, FEM1C, FKBP14, ATF5, ZNF282, PRDX4, RALB, ARHGAP31, TRAPPC6B, LCE3B, CRKL,
SPMIP4, ZNG1B, FARSB, KYAT1, RTN4R, SLFN11, EPB41, AGAP5, RTP1, ACVRL1, RIOK3, ZNF800, SLC25A47, SFXN1, MRPS24, SLC41A3, METTL14, GREP1, ZBTB8B, NAT8, DNAI1, ZNF213, PSTK, FKBP2, SFPQ,
KRT5, SLC10A5, LGR5, GJD4, GBP6, GABRB3, RASGRP1, MYO7A, RCN1, MYOCD, CHCHD5, PERM1, LAMA4, CDH8, RAMP3, EMP3, PLP1, HPGD, ENTHD1, ZNF765, NAALAD2, EI24, IKZF4, RICTOR, NAA20,
CENPQ, MMUT, RANGRF, LAIR1, SLC61A1, TEX264, PCID2, SLC6A20, EMILIN1, CEMP1, NHSL3, MAN2A2, GSG1L, RNF40, ZNF81, MAP4K1, RAP1A, SPMIP5, KLLN, MLDHR, INAFM2, DKK4, ATP6V1G2, OR6T1, MMP8,
RUFY1, ATF7IP2, PIN4, TMEM82, SPO11, UGT3A2, NPIPB13, LIX1, ENTPD4, SLC1A4, NAIP, CCN4, CCNJL, GDPD2, CDH5, DENND3, PDPK1, SPCS1, CTRB1, ATF4, NOMO3, TMEM101, KRTAP19-6, ODF1, KEL,
DGAT1, APOBEC3H, LAPTM5, NR0B2, ATXN7L2, GIGYF2, KRTAP4-5, PLPBP, EFCAB10, ITGAL, IRAG2, GPR17, HOXA10, HOXA10-HOXA9, SBDS, TFF1, TEX261, PGM2, PTPN20, NANOS3, OPALIN, RNASEH2A, INHBC, SCD, GSDMB,
NSFL1C, GNMT, RUSC1, DRC3, ARHGAP9, PHF7, PACRGL, RUSF1, FRMPD2, APOBEC4, PGAM2, RBM45, FOXG1, GPAM, TOM1, PPP1R36, HOOK3, NPVF, GPER1, RBM18, DISP3, CDR2L, H2BC5, ZNF394, BPIFB1,
VAMP1, PPP2CB, ZC3H15, LCN8, OR10K1, GLI3, NCEH1, DNAJC6, NDUFAF2, CIZ1, TANK, HAMP, KCNG4, RDH13, UPK1B, TMA7B, GOLGA8G, ZKSCAN2, RTF2, EMC1, ATF3, CDSN, PHYHD1, BCL11B, OR10T2,
ARAF, GANAB, APOBEC3F, PPFIBP2, PRMT5, LOC102724652, MORN3, KCNE1, NTN5, TMPRSS9, SEPTIN14, SLC45A1, HEMGN, DENND1A, KRTAP21-1, PANO1, CDY1, PLIN4, DHX8, ALX1, SP8, DOCK2, COX4I1, SLC16A2, CEP41,
SPHKAP, NLGN4X, GLB1L3, DDIT4, TPSAB1, TSPAN33, COX8A, SPINK2, NR4A1, LYRM1, MPV17, REXO5, GKN1, LAMA2, EPDR1, CTNND1, TMEM161B, CACNA1A, AKR1D1, CTAGE8, CEP350, CCL3L3, PSG2, TMPRSS12, SLC10A3,
UGT2A1, KLK9, AKR1E2, WDR5, UPP1, CELF3, RBAK-RBAKDN, MATN2, MPPED1, ICOS, DHX40, SH3PXD2A, OR4C46, TTPA, SLC26A3, GATM, AFG2B, GABRR3, SELENOV, WAS, TIMM50, HBG2, OR8K3, MAFB, ZNF132,
XCR1, CNKSR3, RASL10A, ZNF709, DEFB116, CIB3, POLG2, TYW1, NUAK2, USP36, SKI, P2RY1, H2BC21, PDIA2, DDX56, SPRR2D, ITFG2, CR2, ATPAF2, MT2A, SPAG4, NTS, OR14K1, LGALSL, SECTM1,
SCYGR6, BMPR1B, IAPP, FANCD2OS, SMTNL2, H4C7, RNASE3, OR1A2, ARLN, DLX2, RANBP17, TERF1, P2RX7, TJP2, ABHD17C, VPS4B, MXD3, ZSWIM3, FTSJ3, COQ8A, TOP2A, CCDC134, OR10G3, LY6G6F, F2RL2,
PFKFB1, COG5, CLIP1, OASL, SNX9, CDK5, CHD1L, KCNJ1, PUDP, SLC16A8, PAPOLA, CD99L2, TTK, IL17F, CD48, KLF13, CPNE2, METAP2, LACRT, HOMER3, KRTAP20-1, KLHL36, NPEPL1, GALNT3, LRRC10,
NMRK1, SCNN1B, CD38, USP35, KCTD21, LTB4R, CIDEB, KCNE4, PSMC1, HIP1, PLEKHO1, MYL11, CLN6, EFCAB13, TMPRSS2, CLVS1, NDUFAF1, CYP2W1, NIBAN2, LCE1A, CREB3L1, ATP6V1E1, SNRPG, KCNMB3, APOF,
CRHBP, RPL36AL, MOGAT2, SLFN5, CAPNS2, KLF2, REST, STIM2, MAGEH1, TPGS1, COG6, RBM20, AURKAIP1, LIN52, TMEM45B, PRTN3, SUMF2, PDE3A, BPIFA2, BRMS1L, ZFP90, KRTAP6-1, CHTOP, APOA4, TTC8,
SMARCD1, SPDYE3, THRB, FAM114A2, MFAP3, MSRA, LCAT, SLC25A41, JRK, OR52E2, PGAP3, CEACAM18, MARCHF1, LYPD6, DMRTC1, ATP6V0C, LSM5, RLIM, TAF3, IFT43, NDUFA10, TRA2B, MS4A4A, PNPLA1, CTRB2,
CAPN1, PCDHGA5, EPN1, IFT70A, HSFX1, SOX12, TIMM9, GNRH1, RBBP6, PRADC1, ENPP4, LRTM3, RGS11, ERLN, IL4, TGFBR3L, ADRA1A, SAMD11, SLC17A9, STAT5B, KIF5A, PHACTR2, TRIM61, CD22, NANOGNB,
GGCT, USH2A, OR3A2, OR1R1, MAGEC1, ZNF548, MROH5, SULT1A1, SULT1A2, NPFFR2, ZNF429, ROPN1B, SLC9C2, OR7A17, MACC1, SCYGR2, GSTA3, MSTN, CXCL17, ERGIC2, PLPPR1, C4B, KIF18B, C4A, VCX3B,
OR8B12, EPS15, SOX10, GALNT8, OSTF1, COPRS, FPGT-TNNI3K, MARVELD2, IQCC, SPATA25, DEF8, PROK1, CDY2A, RNF7, MAPRE2, ZNHIT2, SLC35F4, ESR1, EIF4A2, ALDH3B2, KAT7, ADAMTS14, TMEM150B, VGLL4, MSL2,
CIMAP1C, FCGR3B, POLR3B, RAB25, HERPUD2, TXLNA, ALPP, SUSD4, SYNRG, MAB21L4, BTN2A2, ZNF679, APPL2, CNOT6, NEK8, LRRN4CL, SERPINA6, ZNF672, RDH5, MAPKAPK2, TMEM132A, ZP4, FLNB, FBXW10B, LPIN1,
MPDU1, ZNF530, GSPT1, CDC42EP1, LNX1, CCDC27, BATF2, AP1B1, TMT1B, S100A1, PYM1, ZNF396, LRRC28, TTC23, OR10AD1, ZNF625, TRIM63, CFHR4, CES1, OR6C74, KMT2E, APBA2, SNX2, CALCB, FAM161A,
DAPL1, GCDH, FGF13, PRKAR1A, CCDC32, FOXE3, TUBA3E, OR4S1, ZNF41, MESD, BLOC1S3, CFAP92, LRRC37A3, OR10P1, SCML4, SPATA31D4, SPATA31D3, GHITM, GALNT11, CSRP3, TSPAN31, SIGLEC14, PRAM1, KRT86, PKIB,
SERINC1, ZBTB3, ODF4, CAP1, ESD, TAS2R9, ILF2, RLIG1, SRRM3, SLC27A3, GPRASP1, PAQR5, EDA2R, SLPI, STRIT1, LYAR, ZBTB49, UNC93A, CTAGE15, SENP8, ARHGDIA, ZNF331, HINT1, RNASE11, GAL3ST1,
PRSS2, ENDOV, STXBP5, CLDN20, MKNK1, MOB3C, MMAB, CEP97, FAM220A, SMIM10L3, CDKL1, VIPR1, RPL39L, SPPL2C, VDAC3, SETD7, CDHR4, MCM9, ELOVL5, PDE6G, KIRREL3, ARPC1A, FAM3C, SEPSECS, AMER3,
UBC, SIGLEC5, PRPS1L1, COL14A1, PRB2, CCL2, SACK1H, IL25, YAE1, NXPE2, BTN3A1, SLC35A4, GLOD5, OVOL2, SPATA20, ITSN2, HMGB4, GMEB2, C8B, KLHL7, GCLC, MMRN1, ZNHIT1, TMEM117, DAPK2,
OR8B2, NDUFA12, CPB1, CROCC2, ANKS3, DNAAF8, OR5AL1, KIAA1143, IFRD1, FERMT2, PTGES3L-AARSD1, PTGES3L, RUNDC1, KAT5, PRAMEF12, CLRN3, TUBB6, CENPI, CCDC9, DLK2, TNIP1, SH2D5, P3H2, CLDN14, RTF1,
ADGRL4, FMO4, C1QTNF3, TLR5, KIF1A, PKMYT1, CSE1L, VEGFA, ARG2, FFAR3, ZNF112, DHRS4, PSMD11, OLIG3, OR13C2, NCOA1, OPN1MW3, UQCRH, PLS1, SKA3, MRPL57, MALL, AASS, ZSCAN30, EFNA3,
SLC4A1AP, CIDEC, OR51E2, OR51C1, PHF8, MAPKAP1, ATG16L1, UGT2B15, GRIA3, OR13C9, LGALS14, CYP1A1, GK, TSNARE1, FAM47E-STBD1, IFNL4, XPO6, GARIN3, TMEM71, SLC25A48, SPDYE13, HTR3A, IP6K1, SLC25A4, MED15,
EGR2, RAB6A, RMDN3, KCNA7, NPY1R, CMTM2, DOK7, RIPK2, DEPDC1B, MRPL13, CXCR2, ZFYVE1, BSN, GINS2, RNASE8, TTI2, SYT10, CALML3, MYBPHL, CCDC60, NAV3, FMNL2, LAMTOR3, ALG1L2, CHD9NB,
DBH, SRL, CST11, ATXN1L, PHLPP1, MRGPRX1, CAMKMT, PREPL, TMEM51, LARP4B, STPG3, ADGRE2, TMEM81, NME7, BLZF1, MOCS2, CC2D1B, TOM1L2, COL10A1, EPS8L1, AMZ2, SLC66A1, C2CD5, ZKSCAN1, KIZ,
ST6GALNAC5, RNF141, EDDM3B, CEACAM21, NT5M, OR1S2, SCFD2, RBM44, GPR87, BIN2, PNMA6F, LRTOMT, LRRC51, BCAT2, FAM43A, ITGA7, SH2D4B, JAZF1, HEMK2, H2AB2, H2AC1, CLRN1, PHKA2, LGI1, HSFX2,
CLDND2, RCAN2, CHAF1A, SF3B2, SULT1A3, HPX, PLA2G4D, BLM, GABARAPL2, PRPF6, EXOSC8, RPS10-NUDT3, VPS37B, SLC6A4, SPIN2A, CHRNA6, CRB3, ZNF256, CLXN, CHEK2, ARID1A, LRRC73, WNT3, WNT9B, MS4A15,
TM6SF1, ARHGAP1, REG4, AIRE, CLDN34, ARL15, MIURF, CEP85L, XIRP1, LRP5, DNAJC17, ZFYVE19, COL6A6, CYP11B1, KCNT2, GAPDH, TAS1R2, ROMO1, SMIM19, SPTBN5, DNAJC28, SGSH, PPP4R3C, GM2A, ATP6V0B,
NYAP2, GTF2E2, SCNN1A, PYGM, LCE3D, MTERF4, TNIP3, FCGR2B, FANCD2, POLGARF, NGB, TARBP2, PECAM1, SACK1E, PLXNB3, NOL12, RBCK1, UTP4, PRDX5, RARRES1, TPRX2, LLGL1, NUMA1, FAM174C, WDR70,
CTSS, GYPE, DNALI1, IFT52, R3HCC1, ZNF615, ADD2, CCNB1, SMARCAL1, NPPB, ERV3-1, INTS4, SLC26A6, CWC25, NUDT6, AFG2A, SLC25A23, ZNF318, ITGA3, ATP6V1B1, CEP44, TMC8, SSU72L5, MRPS14, GUCY2F,
ATP5F1E, INCA1, OR4M2B, SLC15A5, NTM, SPICP3, CLBA1, EFHD2, COMTD1, MSRB1, KLHDC8B, S100A7A, GAD1, CETN1, STEAP3, SPANXA2, DNASE2, KRTCAP2, TRIM46, ZFP57, OR10V1, PCK2, NPC2, ISCA2, CUEDC2,
MAGED4, GPR12, SCYGR4, MOB4, ZNF98, RSPH10B, PKN1, IFITM5, CERS1, DBT, S100A2, BCAS1, CRIP2, BIRC7, KIAA0040, LITAF, TTLL2, CAV2, PRDM9, TCAF1, CDH10, TLX2, MOSPD1, F8A1, DYNLL2,
MTA1, GRIA1, IFIH1, GCA, MACROD1, NR5A1, ETFA, TGM4, PMVK, TM7SF3, PLA2G12B, HPS5, IPO4, KLK4, SPTA1, PIH1D2, NKAPD1, EFNA4, EFNA4-EFNA3, NCS1, HOMER2, HTRA1, STAB2, ATP6V1C1, SH3GL1,
PIK3R6, TFPI, MRTFA, UNC13C, PF4V1, DCTN3, OSBPL1A, WDR19, ATP10D, GUCA1B, UBR7, ANKRD6, PITHD1, OR13C5, AP4S1, PTPRE, CMC1, CD27, RABEPK, XYLB, PHGR1, PIGQ, NHLRC4, KRT23, OR13J1,
NPIPA8, GRN, PLAAT4, PPP2R2B, ZP2, GPX6, MRPS23, TCOF1, CUEDC1, ZNF200, PCDH18, HLA-B, SARM1, ECM1, SLC13A4, ZSCAN4, SS18L2, ABCB5, TRMU, LINGO1, CFB, SLC19A1, TIE1, ABCB8, WBP2,
LZTR1, OR4F17, OTOGL, RPA3, LCORL, PSMD8, RNF228, PPP2R3B, DUSP13A, MRFAP1L2, ZNF804A, HRURF, ERBB2, CLEC6A, RNF13, MCC, ATP6V0E2, SLC50A1, PPP1R10, NRSN1, DSCC1, PTPN4, ZNF224, CNPY1, ZNF438,
PTPRM, SLC6A16, FOXJ2, MYH8, YPEL4, MLPH, SOWAHA, NIBAN3, KRTAP3-2, ARL6IP5, NFKBID, RFT1, GPAT3, IMMP1L, CNTNAP5, ZNF124, NF1, CALML5, MYZAP, CTSB, SLC22A25, ANKRD34A, ACYP1, NUDT16L1, SULT1B1,
WNK2, CACNA1S, ACRV1, MAB21L3, SLC7A11, PRKG2, P2RX5, IMMT, TOMM5, MYH14, TAS2R19, OR6C76, GIMAP4, WIPF2, TRMT10C, HMOX1, DCX, PSKH2, CRTAC1, RAMP1, FBXL12, CPVL, SIGLEC16, AKTIP, HPCAL1,
SPX, APOO, COLEC11, MDP1, INTS3, KLC1, CPEB1, TACR2, PTRH2, DLL1, FAM168B, ZC3H13, CDH6, SRP68, CHPT1, RGS14, COX7A2, ZNF793, ARRB2, LAMC3, CCT3, OR9H1, CLIC2, CRY2, SHLD2

Set: TGIF2LY
TGFB-induced factor homeobox 2-like, Y-linked. This gene encodes a member of the TALE/TGIF homeobox family of transcription factors. This gene lies within the male specific region of chromosome Y, in a block of sequence that is thought to be the result of a large X-to-Y transposition. The C-terminus of this protein is divergent from that of its chromosome X homolog (TGIF2LX), suggesting that this protein may act as a regulator of TGIF2LX. [provided by RefSeq, Jul 2008] (NCBI Entrez Gene Database, 90655)
Link: https://ncbi.nlm.nih.gov/gene/90655
